Organism: Rattus norvegicus
Source: Alliance of Genome Resources disease annotations
Evidence codes: IEA electronic annotation

Associated genes (3):
- Fmod (fibromodulin): marker via orthology, IEA based on FMOD (Hsa)
- Il6 (interleukin 6): marker via orthology, IEA based on IL6 (Hsa)
- Vegfa (vascular endothelial growth factor A): marker via orthology, IEA based on VEGFA (Hsa)

Disease: gingivitis
Inflammation of gum tissue (GINGIVA) without loss of connective tissue.
Identifier: DOID:3087
Synonyms: acute gingivitis; chronic gingivitis; Gingivitides
Parent terms: is a gingival disease
